Organism: Homo sapiens
Source: Enrichr library Rummagene transcription factors
Set type: gene sets mined from supplementary tables of open-access papers
Resource: https://rummagene.com/

Genes (64):
HNRNPH1, HNRNPU, HP, HPD, HPR, HRAS, HSD17B10, HSD17B4, HTR2A, HTT, HYAL1, IDH1, IDS, IDUA, IER3IP1, IFNG, IL6, INPP5E, INS, IQSEC2, KCNA1, KCNB1, KCNH5, KCNJ11, KCNMA1,
KCNQ1, KCNQ2, KCNQ3, KCNT1, KCTD7, KDM5C, KIF11, KIF1A, KMT2D, KRAS, KRIT1, L2HGDH, LAMA2, LARGE1, LBR, LGI1, LIAS, LIG4, LMX1B, LRPPRC, MAGI1, MAGI2, MAGT1, MAN1B1, MANBA,
MAP2K1, MAP2K2, MAPK10, MBD5, MCCC2, MCOLN1, MCPH1, STXBP1, SUCLA2, SUMF1, SUOX, TPP1, TREM2, XK

Gene list: PMC7056823-Table 1.docx-0-HNF1B HNF1B
Study: PMC7056823
